# 5-hydroxymethyl-dUMP N-hydrolase activity

Organism: Mus musculus
Source: Gene Ontology annotations
Aspect: molecular function
Evidence codes: IBA biological aspect of ancestor; IEA electronic annotation; ISO sequence orthology; ISS sequence or structural similarity

Catalysis of the reaction: 5-hydroxymethyl-dUMP + H2O = 2-deoxy-D-ribose 5-phosphate + 5-hydroxymethyluracil.

Genes annotated directly (2):
- Dctd (dCMP deaminase): enables, ISS (has input 5-hydroxymethyldeoxycytidylate(2-); has output 5-hydroxymethyluridine-2'-deoxy-5'-phosphate(2-)); IEA; ISO
- Dnph1 (2'-deoxynucleoside 5'-phosphate N-hydrolase 1): enables, IEA; ISS; ISS (has input 5-hydroxymethyluridine-2'-deoxy-5'-phosphate(2-); has output 2-deoxy-D-ribofuranose 5-phosphate(2-); has output 5-hydroxymethyluracil); IBA; 2 more

Identifier: GO:0070694
Parent terms: is a hydrolase activity, hydrolyzing N-glycosyl compounds
